GO term: bile acid transmembrane transporter activity
Species: Bos taurus
Database: Gene Ontology annotations
Description: Enables the transfer of bile acid from one side of a membrane to the other. Bile acids are any of a group of steroid carboxylic acids occurring in bile, where they are present as the sodium salts of their amides with glycine or taurine.
Identifier: GO:0015125
Parent terms: is a carboxylic acid transmembrane transporter activity; is a lipid transmembrane transporter activity
Child terms with annotated genes: bile acid:sodium symporter activity (4); canalicular bile acid transmembrane transporter activity (1); ABC-type bile acid transporter activity (2)
Aspect: molecular function
Evidence codes: IBA biological aspect of ancestor; IEA electronic annotation; ISS sequence or structural similarity

Genes annotated directly (4):
- SLC51B (SLC51 subunit beta): contributes to, ISS; IEA
- SLC51A (solute carrier family 51 member A): contributes to, IEA
- SLCO1C1 (solute carrier organic anion transporter family member 1C1): enables, IBA
- ABCB11 (ATP binding cassette subfamily B member 11): enables, IEA

Further genes annotated to more specific terms (5):
LOC540841 ABCC11 SLC10A3 SLC10A2 SLC10A6
